# positive regulation of ATP metabolic process (GO:1903580)

Organism: Mus musculus
Source: miEAA, GO Annotations indirect mature

microRNAs (5):
- mmu-miR-466d-5p
- mmu-miR-466f
- mmu-miR-466i-5p
- mmu-miR-466k
- mmu-miR-466l-5p
